Organism: Homo sapiens
Source: DSigDB
Evidence: PubChem bioassay activity

Targets (1):
- ESR1 (estrogen receptor 1): Potency 54.6857 uM; Potency 68.241 uM

Compound: tert-Amyl methyl ether
